Organism: Homo sapiens
Source: GTRD 20.06 (part 7 of 9)
Method: at least one ChIP-seq meta-cluster of the factor in the promoter, -1000 to +100 bp from the transcription start site

Bound genes, continued:
PDIA3, CDONP1, AC103591.3, LDHC, ACSS1, ENSG00000260282, ENSG00000215838, RHBDL2, ENSG00000278572, BNIP3P17, RRM2P2, ENSG00000224553, RAD51B, FAF1, LRRC9, ANG, PREPL, HLA-DRB6, ENSG00000256721, SLTM, ENSG00000226435, APOM, NEK7, SPG21, SEMA3A,
ENSG00000259669, SLC22A5, ZBED6, FRG1, ENSG00000279908, SNORA9B, ENSG00000269547, UVSSA, XPA, RPS2P47, SLC9D1, ENSG00000116957, AC012065.1, ZDHHC12, ENSG00000254902, ENSG00000279352, PJVK, STX3, AC004908.2, ENSG00000263326, EN1, ENSG00000228037, STARD9, EFNA4, AHNAK,
NAA30, PLCG1, CBR3, ENSG00000182621, ENSG00000228285, SYF2, TMPRSS4, EXOC3, ENSG00000218261, ESRRB, COPS2, OR7E109P, TMEM192, LOC100287808, OR56A3, VNN3P, CLIP4, NARS2, THTPA, GDAP2, RN7SL333P, ENSG00000228372, RPL31P11, ENSG00000269026, PPP1R16A,
ZNF567, RNF38, CPVL, TNPO1, CLTRN, KLHL29, ABHD10, LINC01970, ENSG00000256292, ENSG00000272162, MIR6078, C5orf15, SLC16A1, DLAT, MIR4536-1, CHLSN, UBE2O, ASPHD1, TMEM52B, AC004706.1, AC087742.1, ZNF22-AS1, ENSG00000250387, ECM1, ENSG00000278026,
DOCK2, PNPLA2, NHLRC3, VWA1, MCM8, MC1R, ADA, KRTAP19-4, ERC1, CCDC116, C19orf38, MND1, TAF10, TM4SF19-AS1, TOM1L1, KCNK15, IFT43, AC126696.1, ENSG00000279565, ENSG00000278050, ZNF529-AS1, FLT3LG, CLCN6, NKX2-6, TAB2,
SHISA2, RAB1A, KCNAB1, ZMYM6, PAN3, SAT2, ENSG00000271938, ADAMTS15, PBX1-AS1, ENSG00000224486, FLVCR1, CWC25, NMUR2, ETV3, WEE1, MYO7A, RNU6-696P, LINC02572, ANKHD1, TRPS1, SIGLEC7, NUDT12, GNE, ANKRD50, MIR5580,
FREM3, OR2S1P, ILF3, WDR24, PALD1, PROKR1, NTN4, WDFY3, PXT1, DICER1-AS1, ENSG00000229259, TMEM8B, GRM2, TTYH2, RNPC3, DLL3, VASP, LRR1, FADS6, MPRIP, ENSG00000215198, SYNGAP1, MIR4664, SKP1, ZNF558,
ATG3, AIM2, USP34, CHIC1, LINC02139, AC022447.5, MMP1, BICC1, CCR1, ABCB9, ANKRD6, ABCC1, PEX11G, HOXC6, MICU1, IFT80, FKBP10, GNA12, PPIL1, WDR81, GTF2IRD2P1, LDLRAP1, DLG1, IL2RB, SNORA80B,
LOC100533727, ANKRD22, GNPDA2, ENSG00000226553, TGIF1, TET1, ENSG00000273252, ENSG00000259854, NEB, LMNB2, AC092807.1, MIR548I4, POFUT4, LINC00472, LINC00244, OR10AE3P, HACD1, SNORD48, HDAC11, PUM3, ZNF230-DT, ENSG00000223751, ENSG00000215493, TCP1P2, PPIA,
ATP6V1A, RNF123, AL356309.2, LINC02213, ENSG00000223646, ULBP3, RPL36AP46, KEAP1, ENSG00000243243, EHMT1, RCBTB2, GOLGA8A, AP3S2, IER2, CEP76, LRRC8B, CHM, IPO11, ENSG00000243568, ENSG00000237360, SLC38A4-AS1, ENSG00000176378, NCAPH, NBPF15, PALM,
NEURL1, LINC01018, FRG1HP, PSMD14-DT, ENSG00000256407, MTCYBP27, REM1, NPM1P52, AC243585.2, RSPH3, RN7SL273P, RUNX1T1, TACC1, SEL1L3, TMEM45A, PTPRE, BRD9, AC048341.2, LINC00552, ENSG00000276530, LINC00624, ENSG00000220412, MAP2K2, ENSG00000250622, RNF227,
CSDE1, REPIN1, LYST-AS1, ZSWIM3, TBC1D12, ENSG00000273269, CPB2-AS1, PBX4, ENSG00000254271, ECRG4, CCNO, ENSG00000196605, WDR46, LOC100419092, CLN8-AS1, ZNF398, AL356966.1, GDF5, HMGB2, KMT2D, AFG3L2, AC129492.2, CRY1, CXCL12, YTHDF3,
ENSG00000250914, DCAF13, FAM169A, CCDC78, XDH, NCR2, SDHC, SCRN1, ENSG00000267750, SIGLEC14, CIBAR1, HRK, RN7SL30P, RN7SL668P, LY86-AS1, WDR73, COMMD3-BMI1, RPS17P1, STOX1, AGPAT3, ENSG00000231569, LOC122455340, PYGM, ENSG00000271385, UGT1A1,
AC079907.1, YPEL3-DT, GAB1, MIR30C1, ENSG00000258503, ATXN2-AS, NSA2, ENSG00000234233, KDM1B, PTCHD1, METTL25B, NR2E1, NUP35, MIR3621, TRIOBP, SLITRK1, AC004839.2, SLK, FAM107B, GIPR, NTNG2, AC018690.1, IKZF3, DDX41, SPTB,
CFAP144P1, CMAS, ARFIP2, ENSG00000259144, ENSG00000279370, AL391834.1, TMED4, DNAH3, MRPL50, ZNF112, ENSG00000237980, KCNS1, SAMTOR, ARMH1, MDK, AL157884.2, ENSG00000250956, TNNT1, TRAF4, PLD4, SP3, FOXF2-DT, NFATC3, ABCG2, ZNF263,
PNPO, ZNF8-ERVK3-1, PLK3, KLHDC4, ENSG00000237444, RNF212, LINC01890, INPPL1, POLR3B, MORC3, SLC25A33, AC040904.1, CCDC28B, UBALD2, SLC27A4, BIN1, CELF1, PHC3, NIPA2, LOC107984851, HAUS2, H4C12, KCNH3, ATP2A1-AS1, MROH8,
ENSG00000258734, DOCK8, MRTO4, NAPRT, MANF, CFAP251, HAX1, TCF24, GMEB1, ALPK2-AS1, UBB, BICD2, DENND4A, MT4, ENSG00000230769, LZTR1, ITPR3, NQO1-AS1, PRRT1B, ENSG00000229221, PPFIA2-AS2, ENSG00000232241, ABCB4, NECTIN2, ENSG00000223734,
BFSP2, NUDT14, ENSG00000234008, ENSG00000278778, KCNJ3, RAB30, EIF2B2, C6orf89, TLK2, ENSG00000255432, AL390728.6, GGPS1, TTLL10, POLK, ENSG00000250522, AL391262.1, NME1, MIR378A, ENSG00000227953, SLC33A2, PGM2, Z95114.4, LPIN3, DGKZ, MIR6077,
CCNT2, DCXR, ADGRG2, ENSG00000215154, ZBTB11-AS1, ENSG00000204365, RAB3IP-DT, SLC17A5, TM2D1, FMO4, RTN2, COLEC11, CENPH, ZCCHC2, MAEL, RNU6-1112P, AL020994.1, GLIDR, IGSF9, PSMC2, AL008733.1, CYP27A1, HUS1B, RICTOR, AC074032.1,
NLRX1, TLR3, C17orf47, S100A8, AP000997.2, ENSG00000276805, UNC50, PTTG1, LRRC52, LOC124901449, ENSG00000234104, ENSG00000277413, MTX1, H2BC26, AC090099.1, ENSG00000175741, ADD3, HSPB8, WDR35-DT, ENSG00000280406, TRAJ26, ALDH7A1P2, SLC10A4, ENSG00000223485, LINC02069,
AC093591.2, CYP26B1, ENSG00000279953, CD300LG, DHRS1, FYRD1, CYTIP, ENSG00000279840, RBM44, VGLL2, PUS10, NUB1, MKS1, ENTPD3-AS1, LINC00937, LDB3, NKPD1, CD44, MTCYBP14, TERF2, EIF3B, E2F8, SLC6A8, PKN3, ENSG00000233805,
C5, ENSG00000280302, SEC62, RNU6-363P, CD24, DENND6A-DT, LRRC37A7P, VMA21, DENND2C, ENSG00000270412, TANK, ENSG00000236698, ATP5F1A, GOLPH3, SLC45A4-AS1, TRIB2, SLC3A1, HOXB4, TMEM14B, TNIP2, ENSG00000226043, PCDHGB4, SMIM29-AS1, TOP2B, ABHD12,
ICAM1, USB1, CAMLG, STOM, RPL13P5, ENSG00000227154, RNF220, ENSG00000253874, MRPS9-AS2, LAS1L, LARP7P4, MRM3, CLEC16A, ENSG00000279393, COMMD3, LOC121627959, ARMC6, GJD2-DT, RAB6A, INHBE, SNAP23, MT-TR, ADCY1, AC004832.4, TMEM268,
AC012467.1, TACC3, SSBP2, ZSCAN5B, GPR180, KIF2C, AC009133.4, RPS13, YRDC, AC124067.1, IGFBP1, MAN1A2, ATG2B, TONSL, ADAMTS14, AC112236.2, CD36, CA10, C14orf119, AC022400.4, LYVE1, ENSG00000267396, RPL32P23, ENSG00000231565, TMA16,
ENSG00000255093, ILF3-DT, SYCP3, C6orf52, NCMAP, ENSG00000271200, AL356441.1, ZNF219, RABGEF1, SYT13, ENSG00000234535, CCT6A, H2AC10P, MTHFD1, B4GALT1, BX284668.6, WNK4, KCTD15, ENSG00000278217, ZNF624, PRKACA, C11orf21, FHIP1B, MIR181A2HG, EEIG2,
GNPDA1, GPR78, TTC1, DBN1, TNFAIP6, NARS1, BCL2L1, PNRC1-DT, ENSG00000227398, BAIAP2, DHDDS, AC007610.2, ENSG00000283253, AL160163.1, CD52, ENSG00000271456, ENSG00000259788, ENSG00000217178, AP001085.1, S1PR1, SNORA21, AL161729.4, TSHZ3, RPIA, TBX20,
ENSG00000274903, RNA5SP89, FEM1C, PARP16, LINC02898, AC015813.1, ZNF202, AC004147.5, ICE2, PLRG1, BEND6, IGF2BP1, ELFN1-AS1, AC009509.2, CDKL5, ITPK1, LOC101927344, ENSG00000224727, LINC02608, TTL, CACNA1H, BRAP, TRIM65, ATP6V1E2, EDEM3,
PHKB, NBPF11, RPL7AP6, ENSG00000181135, NEBL, FAF2, TUBGCP5, AL353771.1, ANKS1B, DDIT3, PLOD3, ENSG00000258537, TP53I11, TMEM91, CBX2, TPMT, ATP6AP1-DT, TES, ENPP7, PTGES3, PYCARD, ENSG00000260735, NUDCD2, STARD13-AS, CNIH3,
AC073316.1, ZNF688, LENG9, BOLA1, ZIC4, JMJD7-PLA2G4B, PRDM6-AS1, COL28A1, PDK1, ENSG00000214900, ENSG00000276873, TBC1D14, AC079684.1, ENSG00000185168, PRKRA, PCDH19, LINC00861, ENSG00000261420, IFNGR2, DYNLT3, TMEM94, NOC2LP1, AC011005.4, SPIDR, FLII,
SAP18, F2RL2, SRSF7, AL049840.3, MIR6720, AC103876.1, ENSG00000273249, ENSG00000144785, ENSG00000269921, AL162431.1, DLGAP2, ENSG00000234016, RPS7P1, TFF2, LARP1B, PRPSAP1, LINC00896, IFI27L1, LINC00293, AC013394.1, ENSG00000234261, LINC02473, RNU6-539P, LGALS7, AC015987.1,
AL645939.4, AC015871.4, AGGF1P9, GLRX, ATP11B, NPM3, MTND3P25, PDIK1L, PHF3, KU-MEL-3, GINS3, FTCDNL1, AC011445.2, AC017076.1, KATNA1, JMY, ARL2BP, PIERCE2, PGR, TGIF2, EIF4EBP2, SNORD38A, R3HDM2, KCNS3, DAPK1,
TMEM39B, CORO1B, DDX46, LOC100130602, ENSG00000274086, TMEM97, CCNB3, AL357054.4, SLC39A9, SLEAR, ENSG00000227814, GPR132, TAS2R60, ENSG00000168852, AL135905.1, GFUS, KPNA4, ENSG00000261304, SLC37A2, GALNT12, AC005856.1, MACROH2A2, STIMATE, RTTN, IDI2-AS1,
PGGHG, ENSG00000183308, PDK4, GEN1, CR1, HEATR4, ENSG00000279075, PCK1, CGREF1, ENSG00000257379, TBC1D23, C8orf89, NGDN, GSE1, ZCRB1, LCE5A, CALCB, FNBP1, E2F3, LINC02593, ROSSALIND, ENSG00000281655, POTEC, CAPZA2, SNORA17B,
PAF1, ENSG00000237606, SYCE2, AC110285.5, ZNF814, GTF3C3, RPL22P20, VPS13B, RIMKLA, TM9SF1, EIF5, LOC101929408, ENSG00000258952, SLC9C2, HMCN1, MTCH1, ENSG00000253590, ENSG00000250938, TLCD2, CCDC18, UBR4, UNG, ENSG00000243280, PLEKHG7, ENSG00000258591,
SMC5, AKR7A2, PLBD2, ZNF84-DT, RBPJL, LDHAL6A, EN2, ENSG00000219294, RPL37P9, SKAP2, LINC01992, AL359258.2, ENSG00000268266, NUP210, ENSG00000279358, UGDH-AS1, MIR4767, NPL, SF3B6, FOXN3-AS1, PEF1, AC022098.4, RRAGD, WDR18, RNF213-AS1,
CHTF18, LINC02010, CEBPZOS, ENSG00000226801, QSOX1, GUSBP11, TMEM150B, PYCR2, AC108673.3, ENSG00000262471, CABLES1, NRIP1, LENG1, GARIN1B, KRAS, CACNB2, HSPG2, ENSG00000230118, EPHA10, AC011374.1, AL583722.3, CCDC3, ZRANB2, RPAIN, USP22,
ITGAD, ENSG00000228318, DDX6, RPL19P11, DHX40, CPD, SEPHS1, DPH6, TXNDC12, G6PC3, OSMR, ZEB2, COPS4, FAM174B, AL590867.1, RPSAP70, NKX2-8, ZNF718, SKP2, AC019131.1, LMX1B-DT, FAM47E-STBD1, KRT79, SOCS2-AS1, MAP2K1,
ZBTB26, CLASRP, BRD7P2, SNRPD1, CUL3, FCF1, VWA5B2, ENSG00000237415, PTGFR, SDAD1, AP001178.1, SRRM2, ENSG00000233672, ZNF180, NF1P8, DNAJC25, AK1, RFC3, FPGT-TNNI3K, MT-ND3, EIF4G3, PAX6, SNORA44, AC242842.1, NOP16,
CALU, RPL31P51, SSB, FBXW8, ENSG00000263604, MTMR11, RNA5SP528, ZDHHC5, ENSG00000235555, ASCL5, SOX2, RPL12, ENSG00000230886, TMEM25, PRKACG, SELENOM, SASS6, ENSG00000283328, MRPL3, CCDC134, ENSG00000266282, RNU1-17P, DTX3, AC022509.3, HR,
TMBIM1, PXN, HSP90AB1, DEFB129, OSGIN2, RNASEH2C, AC023389.1, ULBP2, SAR1B, RAD50, AGTRAP, ENSG00000237436, PECR, C4orf54, ZFTRAF1, ENSG00000255864, EPHA5-AS1, ORAI1, CNOT4, MTMR9LP, GAD1, NBR2, FALEC, COPB1, ENSG00000259545,
CSRP1-AS1, PGAM1P13, ACTN4, PPIAP27, ENSG00000249245, CGN, ENSG00000270354, STK17B, ENSG00000236255, ENSG00000253173, PDE5A, ACTR3, CLIP2, AGR3, STX16, CEP85L, NR2C2AP, CCNYL2, ENSG00000228144, SNORD1C, ZNF714, FBXL20, ATP1A3, OGFR-AS1, AC239799.1,
RPL28, FAM151B, CAMK2G, ENSG00000231441, IAH1, DCTN3, TRMT61A, IFITM3, HOXB7, TRMT11, AC126118.1, FKBP4P6, FKBP14, ENSG00000226912, HYOU1, AL583722.4, MIR4281, NUBP1, DDX23, HSD17B4, ENSG00000235501, MIR9-1HG, UNC80, H2AC21, ENSG00000260233,
ENSG00000253320, ENSG00000250103, ALDH4A1, BEND2, MCFD2-AS1, TERB2, SLC4A11, DDX10, NALCN-AS1, GS1-24F4.2, LOC124901990, KCTD18, ENSG00000204685, EXTL3, FOXD2, ATP1A1, LRRTM1, AL592430.2, NELFE, CRP, STAT2, HROB, GPD1L, UBE2V1, AC118555.1,
ZWILCH, WFDC3, GRTP1, FYCO1, AC034102.3, ENSG00000270136, ENSG00000268400, METTL26, CTNND2, ENSG00000258325, ENSG00000267661, PARD6B, CTNNB1, RBFOX2, ENSG00000231584, CHERP, RPL23AP15, TPPP3, PPARA, ENSG00000213189, ZNF79, AC010547.2, ENSG00000234397, CCDC122, LEKR1,
PRRC1, APLP2, GALC, AC009097.4, TAC4, AC018766.1, ENSG00000264187, RASSF5, PEPD, DUS2, DPAGT1, LRRC8C, MRPL49, TTC22, UBAC1, ENSG00000259864, KLHL27, AP003472.2, MIR5195, RTL8B, ENSG00000259251, GALNT10, MIR135B, SRXN1, SCDAL,
CRACDL, AC104461.1, TCTA, PEX26, NDUFV1, SP4, LOC124900428, PRRX2-AS1, KIF26A, AC137579.1, MAP3K5, AC106894.1, HTRA1, SWSAP1, AL023803.3, AC022784.3, ENSG00000214559, YDJC, FLRT3, ZNF280D, CNOT6, ENSG00000205794, SMARCC2, LOC100287290, TNKS,
HMX1, TSPAN33, ASRGL1, CSRP2, ENSG00000235848, ENSG00000280649, GPR37L1, ENSG00000267184, POLN, HAND2, LINC00477, NKRF, ZNF446, VEGFB, ENSG00000254223, SPATS1, MYBPC1, RPL12P10, ANKRD34A, ZFYVE19, CDYL-AS1, MIR521-1, ENSG00000263405, DPY19L3, ENSG00000204860,
MIR6857, ZNF416, ENSG00000254114, ABLIM1, JRK, RPL36P8, AL360268.1, YPEL1, AQP4-AS1, LRP1, SPIN1, LINC00102, OLFM1, KAZALD1-DT, RAB39A, ABHD2, HOXC-AS2, AP5S1, SNORA14B, BBS12, KDM8, RBM4, ARSK, DDX59, ZNF782,
ASAP2, ADAP2, AC106900.1, ENSG00000244513, PPM1H, ZNF789, YWHAQP5, ENSG00000220635, TZMP1, QTRT2, ENSG00000235050, FST, SH3BGRL2, RPL6P31, ENSG00000228624, MIR3661, ENSG00000215381, MLLT3, RNU7-55P, TRAK2, VMP1, INSIG1-DT, RNA5SP334, RN7SL672P, RPS7P4,
ENSG00000249210, LOC339966, HTR3A, GEMIN4, SALL1, ARID4A, HMGXB3, FOXK1, NOS1AP, RN7SL644P, VPS13C, USP3, TBX3, TSPAN32, MTMR7, ZNF436-AS1, ZNF211, ENSG00000226981, CYGB, LOC105379342, AIFM2, BOD1, RBM25, MARCHF10-DT, DEDD2,
CENPBD1P, ZNF280B, HNRNPD, VPS37C, SHTN1, RALGAPB, PRELID1, DYNLL1, CDK5RAP1, AEN, AC008840.1, THSD7B, ENSG00000213549, RN7SL870P, RNU6-1231P, BCDIN3D-AS1, ENSG00000215482, PPP1R3B, VILL, MLLT10, ROCK2, FGGY, ENSG00000258568, ENSG00000253567, ENSG00000231366,
KATNAL2, SLITRK3, AL136301.1, ENSG00000283576, LTBP3, RNF144B, AC024610.2, RNU6-1280P, DMTF1, ENSG00000213539, AC106875.2, UBE2R2-AS1, AURKB, ZP1, ENSG00000237126, SLC7A11, ENSG00000204352, AC008115.3, MAP4, MATN1, PARPBP, ENSG00000213061, SDHAP4, PLCD3, GDF11,
ACRBP, ENSG00000283332, GALNT5, AGBL5-AS1, EZR, ENSG00000270469, DMXL1, PPA2, RBM11, FBXO42, PRKX, CLPTM1, ENSG00000261427, SMARCA5, ENSG00000282206, AC090948.2, ENSG00000245330, AC018521.3, CKB, CTSV, LRRC75B, PTX3, ENSG00000267120, MIGA1, AXIN2,
GRWD1, ZNF682, ZNF800, SNORD32A, AC004160.1, LINC02746, GPR199P, PEX2, GUSB, HDC, PPP2R5A, ABRAXAS1, DMRT2, NAT9, ENSG00000272192, IGFBP5, CRLS1, DAP3, OR52B6, ENSG00000234688, FHOD3, ZNF138, CHURC1-FNTB, ENSG00000204652, AL031773.1,
ENSG00000266448, ENSG00000279753, DCLRE1C, CMTR1, DGKQ, CMTM1, RNF157, SANBR, INPP5K, DIS3L2, LOC100128833, SYTL2, LINC02908, ENSG00000269954, ZBED11, NAP1L1, SNAPC2, MPLKIP, TLCD4-RWDD3, ZC3H4, AC084083.1, TPD52, LOC124903667, CREB3L3, SNN,
LINC01128, FGF22, ENSG00000267416, SIK2, ENSG00000230385, LRRC4C, MBTPS1, NME9, CLIP1, SAAL1, TTBK2, MYO10, RPL19P15, AL118558.3, ZNF16, REC8, TADA2B, ZZZ3, SPI1, LILRA2, LPCAT4, ATP2B2, MMACHC, IRF2, DPPA5P2,
RPS3AP34, CIT, EIF4G1, SYT8, PMCH, MARCHF10, NFAT5, ENSG00000279621, ENSG00000256007, DIO2, DPPA5, TAF4B, PDLIM2, RN7SL430P, MIR548AC, C16orf46, SLC17A6, ARFGEF2, CYCSP52, SNX19, AL136141.1, SCAPER, TMEM37, AC079193.2, ELAPOR2,
PEX5L, ENSG00000223804, DUSP2, ENSG00000280143, PHF24, RAB3IP, ENSG00000228007, AC012313.5, MIR4311, SMAD7, ENSG00000232118, SNX10-AS1, MRPL17, ENSG00000253919, ENSG00000277466, AC090409.1, EGF, LOC105375924, RNU6-1051P, NBPF19, SLC35H1, CAPN5, LCE1F, ENSG00000234476, ENSG00000182057,
PTGES3L-AARSD1, PRMT2, DEPDC5, TBCB, ELOVL2-AS1, Telomerase-vert, TAF11L12, ARG2, NTRK2, HCG18, SYNPO2L, KIF23, JMJD7, CHIC2, LOC100507250, CDH18, FBXO8, INO80, RABL3, TRIM13, RNU1-7P, AC090912.1, ENSG00000244559, THBS4, PSMD10,
ENSG00000233836, HIRA, MIR3973, ASCL1, GNAS, MIR4736, DCAF17, PPP1R12A, ZNF587B, HMGN1P6, RELN, ARHGEF1, KRT89P, ENSG00000154874, ENSG00000213885, SNHG7, LOC107984807, TATDN1, ALPK1, ADORA2A, AC105206.1, TLN2, RGMB, ENSG00000233933, TBC1D4,
AC007998.4, CISD2, MTATP6P24, DACH1, RPL14, SLC35C1, PFDN4, ENSG00000267147, TSNAX, KIAA1671, RNU6-40P, SLC7A7, TRIM6, PPP1R8, PCGF3-AS1, AC009812.1, ENSG00000225850, IGFBP2, IGLV3-19, SPATA7, ENSG00000241202, MIR7854, LOC101928009, GNG4, MFSD6,
GABBR1, ENSG00000267472, CENPO, ATAD5, OCRL, DTNB, AC009097.2, AC007036.3, RNF122, ENSG00000197445, RTN4RL2, C2orf68, BTG1, RNU6-1329P, ENSG00000243024, ROR2, PPL, CYB561A3, ZC3H3, AC007991.2, MIR548H4, ENSG00000267268, TMX4, RNA5SP385, CHD9,
AC015712.1, CADM1, TBC1D17, ENSG00000229666, HPSE2, DPP9-AS1, FZD10-AS1, APLNR, LYNX1, NANOGP6, ENSG00000231747, FAM149B1, PYCR3, FHDC1, ENSG00000226668, CNOT12, ENSG00000258626, ENSG00000242736, LGI1, MAP7, FOXD3, LITAF, EGR3, SFTPB, PTOV1,
HOXA6, TRIM28, ENSG00000273712, KRTAP9-10P, NEK11, S100A14, ENSG00000280266, FGF1, LOC105274304, AL121578.3, NCALD, RPAP3, DLGAP5, TGM1, AC011939.3, LLGL1, LRSAM1, STRAP, SLC19A1, ICA1L, AC025947.1, AC021231.1, ZNF549, UBE2B, ABCC2,
SERINC4, ENSG00000214578, LOC100422398, AC010976.1, ENSG00000182230, FIG4, SNRPD3, UBL5, GXYLT1, MARCKS, AC034206.1, FANCE, LGALSL, ENSG00000243287, ENSG00000272969, RPL18AP9, NQO1-DT, DACH2, PPP1R12C, HIRIP3, RHPN1, LOC100420424, Y_RNA, CDC42BPB, LINC00513,
ZNF25-DT, MIR142HG, IL6, TWIST1, ORC4, AFG1L, LINC02032, SH3BGR, GTF3C1, SNRPD2, ISL1-DT, ENSG00000242097, MIR4259, CREBBP, RAB1B, ENSG00000255900, ENSG00000258107, FCGR3B, SNORA50A, ENSG00000259003, PIK3CA-DT, PPP6R1, BRD3OS, GHDC, PLA2G2D,
POU6F2-AS1, TRBV4-2, GOSR1, ENSG00000212743, LINC00656, SNORA24B, TLX3, ENSG00000237317, BCL7A, ASB13, PPARG, LARGE1, AC027682.6, TRAV8-6, RPSAP18, CFAP418, Z93241.1, RPS6KA1, MIR4716, ENSG00000273049, EIF3L, OGDHL, EEF1AKMT2, TMBIM4, PPM1A,
H2BC5, IL20RA, FAM21EP, ZNF860, LINC01520, SHARPIN, ZNF276, HOXB13, IRF5, LNPK, ENSG00000261730, HSPA8, ENSG00000223725, TMEM245, MPDZ, TMEM59L, GDI1, CORO6, EPHX2, ENSG00000273433, CD109, KHSRP, ASB14, MT-CO1, DYNLRB2,
DCDC1, FZD10, SPAG9, ENSG00000179362, RTBDN-AS1, NCR3LG1, RARS2, ENSG00000234388, CPXM1, ENSG00000259404, IGHVII-30-1, AC009522.1, MRPL39, ENSG00000258650, MTRFR, RSU1, TANGO2, CASC18, NDUFA9P1, AC133552.5, ENSG00000277611, POLR1F, MRPL30, LINC01978, ENSG00000267778,
TSHZ2, SLC39A10, RDH10-AS1, BMP4, TNFRSF11B, AC004471.2, ADSS2, RN7SL786P, LBX1, DDX51, PSKH2, ENSG00000224647, DDB2, HCG11, ENSG00000240704, NPR1, ENSG00000267140, FEZF2, PNKP, LINC02022, EP400P1, CFAP263, MAP3K7, KRT13, ENSG00000270666,
ENSG00000249212, ASB8, DNAJC7, MRPS5, C8orf44, ENSG00000227589, ENSG00000233213, ENSG00000278592, AMDHD1, FPR1, AL137798.1, ZBTB42, CDKN2B-AS1, ENSG00000282988, RPP25L, KCNJ5-AS1, OR7E47P, RNU2-45P, AC058791.1, MTCO1P58, ARFGAP1, RN7SL434P, ZFP28-DT, ENSG00000280303, ZNF875,
POLR2E, ENSG00000255968, RAB7A, DDX25, EXTL3-AS1, DPH5, ENSG00000258802, RER1, ENSG00000253852, AL139246.4, AC017104.3, RNF217-AS1, ETV3L, SLC44A4, EGFL7, GSTM2, ENSG00000258677, ENSG00000267764, TECPR2, ENSG00000226419, ENSG00000225402, CHST15, BCKDK, GRN, NALT1,
ENSG00000229582, ENSG00000274605, BTAF1, PODNL1, FUNDC2, PUS7, SOX9-AS1, DISP3, LOC100420944, SCN7A, MUC12-AS1, RPS27L, ENSG00000264058, DHODH, CCL24, DACT1, RPRML, CTH, AL162386.2, ATRX, RPS21, AL049796.1, TDH-AS1, ENSG00000188646, CD22,
AP003900.1, ENSG00000226944, EXOSC6, AC078909.1, TLCD3B, RNA5SP247, AC093642.1, MSTO1, SNORD43, SLC66A1, UBAP2L, ABHD14B, ALDH1L1-AS2, LINC00856, PIP5KL1, HSPB2, OARD1, PMEL, NCOA7, TMEM177, CYP46A1, APEX1, ANAPC7, ZNF440, ENTREP1,
UQCRFS1, SLC30A5, AC098828.2, ENSG00000198211, GLUD1, PSMD6, SLC38A2-AS1, RPL36AP49, DTD2, GALNT2, GTF2F1, DCTN1-AS1, BCRP8, C1QTNF4, CDC123, RASGRF2, ZNF252P-AS1, CCDC61, MAP1B, WDR5B, PWP1, ENSG00000253234, AC021016.3, MIR4477A, ENSG00000231536,
ENSG00000254554, SESN3, DGCR8, RARB, KIAA2012, ENSG00000271547, CDC37L1, FAM27B, NCDN, ENSG00000250347, RPH3A, LSM4, PSMC1, LOC100533852, TAF6L, TNFSF9, ENSG00000229682, STAT5B, BUD31, MGP, DNM2, ENSG00000250031, ADCY10, AGGF1P6, TM7SF3,
GPR137, MDN1, PTPMT1, SEMA6A, LINC03041, RPL36P12, LOXL2, G2E3, TSPO, ATAD3B, ARHGAP29-AS1, NAPB, DNAAF11, RSPO3, MIR548H3, ENSG00000229107, BICD1, AC099508.1, GTF2IP12, ENSG00000188707, CREB3L2-AS1, AP005121.2, RGS9BP, GGCT, PRRG4,
COX6B1, ZNF778-DT, LIN52, ACTG1P19, ENSG00000230500, CROT, APPL2, LINC01431, UBXN1, FARP1, RNF166, ADAM23, RN7SKP94, FAT4, AC005746.1, AC110285.2, ITM2A, ENSG00000231170, PRKCG, LINC03021, SMBD1P, RPL36P10, PRKCH, ENSG00000266906, LOC100287856,
CACTIN, LOC105371279, H2BC15, CCDC68, DEF8, SRI, USP32, COBLL1, IDI1, KHDC4, AC121757.1, ENSG00000232480, PKDCC, IFRD1, INPP5E, TMEM175, ACAD10, MTNAP1, MARK1, IGLVIV-65, KAT6B, MAP3K8, CDKL1, AGPS, SCGB1D1,
ENSG00000172746, WNT7B, FLI1, GRIN3B, AL121890.3, ENSG00000233328, GP1BB, LOC124902108, CD55, ENSG00000271576, IGFBP7-AS1, HHAT, ENSG00000267348, TDRD1, RAB13, CNNM2, ENSG00000256081, TBC1D20, MIOS, MSH2, HS3ST3A1, PALS1, GGH, ENSG00000242507, VDAC2,
ZNF506, ITPKB, USP43, BICRAL, MUC1, RHOC, ENSG00000254973, ENSG00000226074, MT-ND4, KCNK3, ODR4, AC005229.4, KCTD14, ENSG00000276586, GINS4, GPA33, FAM86C1P, ORAI3, ZNF628, POGK, ENSG00000244361, WNT5B, AP000640.1, TTR, RNY1P9,
DNM1, AC000403.1, PTPRR, TACC2, INTS2, HCAR2, MAST1, SMTNL2, GM2A, HOXB3, RPS8P5, AL355306.2, CEP72, DYNC1LI1, KSR1, ENSG00000145835, UBE4B, MRPS21, ENSG00000237882, ADA2, LRAT, ATP6V0B, ZFAND2B, EML1, TTC39C,
GLI3, OSBPL1A, DDHD1, LINC00857, PTPRG-AS1, HABP4, AC107373.2, DALRD3, HMGN5, NBEAL1, ZNF232, ENSG00000254779, MAPT-IT1, ENSG00000250362, ENSG00000230056, LCT-AS1, MICOS13, ZSCAN16, TFPI, PDCD2, RN7SL568P, ENSG00000272921, CDK20, DDX17, HLA-DMA,
ENSG00000226558, ENSG00000231124, NSUN5P2, ARL8A, EIF2AK3-DT, SNHG18, NFE2L1, RNF41, XRCC2, ZNF326, FAM131B-AS2, INHA, RPL30, UROD, CTU1, ENSG00000274798, DGKK, ENSG00000233695, ENSG00000186301, SLFN5, NCEH1, PLA2G5, PIGB, RGS16, ANKRD62,
ENSG00000250587, CNBD1, ODAD2, AC100778.2, RNU6-883P, TMEM120A, LOC124900473, BNC2, JAZF1, RPL21P105, SRPX, SLC51A, XBP1, PRTN3, MARVELD1, CYFIP2, CCDC102B, ENSG00000183586, CCDC177, CLCA3P, SHMT2, LMO7, HOXD3, ENSG00000234192, UNC5B-AS1,
LYRM4, BCL2L2-PABPN1, RPL31P36, ENSG00000254067, ENSG00000251196, TOB2, POC5, RAP1B, AC124276.1, AC010325.2, RN7SL600P, TMC8, ENSG00000219797, HDHD5-AS1, RAB11FIP1, ENSG00000275981, H1-10, ENSG00000260404, CEP95, NCK2, SCARB2, PPM1D, MTCO2P4, OTUD5, ENSG00000233487,
GRK5, YIPF2, SHISA5, AC002368.1, PCED1B, LMAN2L, SLCO2B1, EFHC1, LARGE1-AS1, LINC03023, RELL1, RDM1P5, ABCA4, AATF, SC5D, DUSP28, SRR, AC009163.6, CAPN1, HMGCL, RABL6, LOC375196, KDM2B, NPHP1, PPM1L,
PTRH1, MADCAM1, ATP5MJ, H2AC17, GPR17, SGF29, EHD1, ENSG00000265883, ZNF697, AKIRIN1, GRHPR, MXD3, PIK3C2A, ENSG00000230558, ENSG00000204121, C8orf82, SLC45A1, AC021087.4, TEC, ARF6, ENSG00000248503, SIX5, ENSG00000268643, GLI2, TTC9-DT,
SCAP, ENSG00000271680, ENSG00000279718, ENSG00000279858, NDUFS6, MIR4729, AF129408.1, CACNG3, SERPINE2, ERMP1, TDRKH, PDXP-DT, STING1, MYO9A, RN7SL181P, AC016773.1, SMARCD3, CDON, ENSG00000213601, AC090987.1, RPS13P1, AL645608.2, ENSG00000237729, AL391069.3, ENSG00000270192,
IFNLR1, PPP1R13L, ENSG00000213160, PDPR2P, MRPL54, PIGO, DOCK9, SAA1, MAP4K1-AS1, ARHGAP22, IRX5, DAAM2, ECEL1, HINT2, LZTS1, HLA-DPB2, ENSG00000272139, UBIAD1, ENSG00000270612, EIF4A2, AFG3L1P, PIGUP1, OR7E105P, CDS2, DEXI,
AC124944.1, AADAT, SLC8A3, ENSG00000283084, ZNF593, CCDC59, SMYD5, ELOVL6, MEIS3, SSBL5P, ZNHIT6, AP003119.3, HLX, UFC1, ENSG00000267733, MYO18B, LDLR, ENSG00000259637, POGZ, ZNF385C, ENSG00000236008, P2RX6, PLEKHF1, PCBP2, NHLRC2,
OR8B4, ENSG00000279799, ENSG00000260184, ENSG00000234937, USP4, ENSG00000275406, ENSG00000280671, PHETA2, ENSG00000220347, LOC107985020, RNF31, BTBD1, HLX-AS1, NPEPPSP1, FBXL8, RNA5SP155, ENSG00000260729, ENSG00000279708, LINC03008, KBTBD2, LOH12CR2, AC023302.1, AL160262.1, NIM1K, LINC00345,
RNASE11, SERF2, UBXN10-AS1, AXDND1, RDX, SLC13A5, CC2D1A, PLS1, GCAT, PTCD2, RNU6-429P, ENSG00000281676, ELK1, TGIF2-RAB5IF, KANSL1, IQANK1, MANEA, TARS3, ZNF174, TMEM87B, KRTAP3-3, RPL7P5, OR13G1, SCLT1, ENSG00000226767,
CYP2W1, RUNDC3A, LINC01012, AL139118.1, TRIM26, SPATA25, DCAF11, NOX5, C2orf78, ENSG00000199415, ZNF236-DT, TAOK1, MEG3, MRPL37, SPMIP4, RCBTB1, GPR150, RNU6ATAC32P, TMEM125, RGS22, FKBP2, CLPSL2, LOC124905134, C2orf69P4, POLR1G,
PFDN2, LINC01586, ZBTB45, LINC02563, HPF1, PUSL1, RAP2C-AS1, ATPAF2, LPXN, ENSG00000225580, AL691420.1, TWNK, ENSG00000275115, PAQR4, AL357033.3, AC234917.1, ENSG00000235058, BCL6, RPL7AP82, AC008906.2, ENSG00000230084, ENSG00000234268, DZIP3, MGA, PSD,
P2RY2, DHX15, SLC24A5, AC098934.4, AC211476.2, CFB, SLC39A13-AS1, ZNF639, IGFBP4, GLRX3, POPDC1, KTN1-AS1, C19orf73, LAMA1, ALPK2, ENSG00000227376, KIF5A, ENSG00000267278, LINC01132, ADAM9, NPM2, ENSG00000235159, WFDC12, JADE1, MCM3,
CNTROB, DACT3, ENSG00000226853, ENSG00000243995, SSC4D, FAM162B, AL589843.1, PRMT6, ADRM1, SIPA1L3, CNIH1, AVPR1A, GARIN5A, AC073263.2, C3orf86P, MIR429, AC073869.5, LOC105369885, TRIM69, AL392083.1, CPAMD8, ENSG00000260874, TNPO3, MTRES1, CACNB1,
RRAS, ENSG00000227491, BCS1L, SAMD8, DHX30, PRELID3B, RPL31P29, RPL31P34, TMEM185B, AL591845.1, AP001453.1, CENPE, CD63, PLCE1-AS2, MMADHC, MT1HL1, AC083806.3, RNPS1, SUPT4H1, CORO2B, IGKJ4, MRGPRG-AS1, UBN1, MICAL3, ENSG00000226400,
CCDC124, HOXA4, RBP4, SFI1, ATP6V1G2-DDX39B, HOXB1, TMEM126A, H2BC2P, MORN5, LRRC61, FOXO1, AC008808.2, ENSG00000223539, PAK6-AS1, CRB1, NR5A1, ENSG00000283663, ANP32E, IGHMBP2, MAP4K1, DPF3, FAM114A1, NINJ1, ENSG00000266933, CARS1,
SRA1, MIR2113, RNF19B, PCYOX1L, TMF1, SCARB1, AC113386.1, MYT1L, PTRHD1, LOC107985028, STX4, RNASE7, FBXL14, CLPTM1L, MXD1, MRPL45, ALKBH3, ABTB2, BBS10, CYMP-AS1, FZD3, PRICKLE1, RNU6-238P, TMEM158, FCRL1,
RAVER1, HERPUD1, PCDHGA8, ING4, RNU6-487P, SEPTIN9, SIGIRR, ENSG00000273331, CSPG4, HLCS-AS1, OR7E38P, UBE2I-AS1, RNY4, NMRK1, HAVCR2, CWF19L2, AASS, CPSF6, NSUN2, AC099788.1, PEX3, MAML3, LINC01194, IL18R1, ENSG00000243352,
MVB12B, ARHGAP23, MTERF2, PIGA, GPATCH1, ENSG00000258960, ZNF674-AS1, EPC2, ENSG00000234228, GLMN, HIF1AN, EIF3H, RPLP1P3, CCDC144CP, ENSG00000271857, AC015722.1, ENSG00000231100, RPS6P11, AC103702.1, SLC6A17-AS1, AC026741.1, AC023509.3, ORC3, PSMB2, U95743.1

Factor: RNF2 (ring finger protein 2)
